Organism: Homo sapiens
Source: Harmonizome dataset HMDB Metabolites of Enzymes
Set type: metabolite
Association: protein-metabolite associations by manual literature curation
Measurement: association by literature curation

Genes (34):
- APOA4 (apolipoprotein A4)
- CES1 (carboxylesterase 1)
- APOC3 (apolipoprotein C3)
- CPT1B (carnitine palmitoyltransferase 1B)
- LIPA (lipase A, lysosomal acid type)
- CPT2 (carnitine palmitoyltransferase 2)
- CPT1A (carnitine palmitoyltransferase 1A)
- PNPLA3 (patatin like domain 3, 1-acylglycerol-3-phosphate O-acyltransferase)
- LIPF (lipase F, gastric type)
- APOA1 (apolipoprotein A1)
- MOGAT2 (monoacylglycerol O-acyltransferase 2)
- PNLIPRP1 (pancreatic lipase related protein 1)
- LPL (lipoprotein lipase)
- P4HB (prolyl 4-hydroxylase subunit beta)
- MGLL (monoglyceride lipase)
- LIPC (lipase C, hepatic type)
- SLC27A1 (solute carrier family 27 member 1)
- LIPE (lipase E, hormone sensitive type)
- APOA5 (apolipoprotein A5)
- PNPLA4 (patatin like domain 4, phospholipase and triacylglycerol lipase)
- MTTP (microsomal triglyceride transfer protein)
- APOB (apolipoprotein B)
- APOE (apolipoprotein E)
- PNLIP (pancreatic lipase)
- DGAT1 (diacylglycerol O-acyltransferase 1)
- LIPG (lipase G, endothelial type)
- CD36 (CD36 molecule (CD36 blood group))
- MOGAT3 (monoacylglycerol O-acyltransferase 3)
- PLB1 (phospholipase B1)
- DGAT2 (diacylglycerol O-acyltransferase 2)
- CEL (carboxyl ester lipase)
- CETP (cholesteryl ester transfer protein)
- PNLIPRP2 (pancreatic lipase related protein 2 (gene/pseudogene))
- MOGAT1 (monoacylglycerol O-acyltransferase 1)

Gene list: TG(14:1(9Z)/24:1(15Z)/18:4(6Z,9Z,12Z,15Z))
Link: http://www.hmdb.ca/metabolites/HMDB48063
